# RPL10A

Organism: Homo sapiens
Source: miEAA, miRTarBase mature

microRNAs (33):
- hsa-miR-100-5p
- hsa-miR-1260b
- hsa-miR-1304-3p
- hsa-miR-143-5p
- hsa-miR-324-3p
- hsa-miR-339-3p
- hsa-miR-3613-3p
- hsa-miR-367-5p
- hsa-miR-4423-5p
- hsa-miR-4433a-5p
- hsa-miR-4466
- hsa-miR-4695-3p
- hsa-miR-4705
- hsa-miR-497-3p
- hsa-miR-548ae-3p
- hsa-miR-548ah-3p
- hsa-miR-548aj-3p
- hsa-miR-548am-3p
- hsa-miR-548aq-3p
- hsa-miR-548j-3p
- hsa-miR-548x-3p
- hsa-miR-5586-3p
- hsa-miR-6499-3p
- hsa-miR-6501-5p
- hsa-miR-6715a-3p
- hsa-miR-6736-3p
- hsa-miR-675-5p
- hsa-miR-6776-3p
- hsa-miR-6787-3p
- hsa-miR-6865-3p
- hsa-miR-6890-3p
- hsa-miR-744-3p
- hsa-miR-7844-5p
